phlebitis
Rattus norvegicus, Rat Genome Database disease ontology annotations

A vein disease that is characterized by inflammation of a vein.

Identifier: DOID:864
Synonyms: periphlebitides; periphlebitis; phlebitides
Parent terms: is a peripheral vascular disease; is a vasculitis; is a vein disease
Child terms with annotated genes: thrombophlebitis (3)
Evidence codes: ISO sequence orthology

Genes annotated directly (1):
- Adm2 (adrenomedullin 2): ISO from CTD PMID:34434487

Further genes annotated to more specific terms (3):
Mir223 Pros1 RT1-CE13
